Organism: Homo sapiens
Source: miEAA, miRTarBase mature

microRNAs (2):
- hsa-miR-34a-5p
- hsa-miR-92a-3p

microRNA set: HIST1H2AB
